Organism: Homo sapiens
Source: miEAA, miRTarBase mature

microRNAs (21):
hsa-miR-132-3p, hsa-miR-137-3p, hsa-miR-148b-3p, hsa-miR-212-3p, hsa-miR-3127-3p, hsa-miR-3614-5p, hsa-miR-3692-3p, hsa-miR-412-3p, hsa-miR-4436b-5p, hsa-miR-4520-2-3p, hsa-miR-4520-3p, hsa-miR-4635, hsa-miR-596, hsa-miR-634, hsa-miR-6509-3p, hsa-miR-675-5p, hsa-miR-6754-3p, hsa-miR-6756-3p, hsa-miR-6849-3p, hsa-miR-7153-3p, hsa-miR-890

microRNA set: CALN1
